Organism: Homo sapiens
Source: Alliance of Genome Resources disease annotations
Evidence codes: IAGP association of genotype and phenotype

Associated genes (1):
- MRPS2 (mitochondrial ribosomal protein S2): implicated, IAGP

Disease: combined oxidative phosphorylation deficiency 36
A combined oxidative phosphorylation deficiency that has material basis in homozygous or compound heterozygous mutation in the MRPS2 gene on chromosome 9q34.3.
Identifier: DOID:0111482
Synonyms: COXPD36; MRPS2-RELATED CONDITION
Parent terms: is a autosomal recessive disease; is a combined oxidative phosphorylation deficiency
